Organism: Bos taurus
Source: Gene Ontology annotations
Aspect: biological process
Evidence codes: IEA electronic annotation

Genes annotated directly: involved in, IEA (7):
SDHB, COQ10A, MTLN, SLC25A13, NDUFS1, COQ10B, NR4A3

Further genes annotated to more specific terms (166):
A0A3Q1LGX7, A0A3Q1LKB8, A0A3Q1M132, A0A3Q1M1C3, A0A3Q1M728, A0A3Q1M7G3, A0A3Q1MQG7, A0A3Q1MZQ1, A0AAA9SEY3, A0ABI0NMN6, A0ABI0NMX6, ACO2, ADPGK, AIFM2, ALDOA, ALDOB, ALDOC, ATP5F1A, ATP5F1B, ATP5F1C, ATP5F1D, ATP5F1E, ATP5ME, ATP5MF, ATP5MG,
ATP5PD, ATP5PO, ATP6, ATP8, BLOC1S1, BPGM, C2H2orf69, COX1, COX2, COX3, COX4I1, COX4I2, COX5A, COX5B, COX6A1, COX6A2, COX6B1, COX6B2, COX6C, COX7A1, COX7A2, COX7A2L, COX7B, COX7B2, COX7C,
COX8A, COX8B, CS, CYC1, CYCS, CYCT, CYTB, DLAT, DLD, DLST, E1B959, ENO1, ENO2, ENO3, ENO4, ETFDH, FDX1, FH, GAPDH, GAPDHS, GCK, GPI, HK1, HK2, HK3,
HKDC1, IDH1, IDH2, IDH3A, IDH3B, IDH3G, KGD4, LOC101903567, LOC101906743, LOC112447087, LOC132343201, LOC132343845, LOC132343906, LOC132344161, LOC132345003, LOC132345191, LOC132346172, LOC783202, MDH1, MDH1B, MDH2, MT-CO1, MT-CO3, MT-ND1, MT-ND5,
MTFR1, MTFR1L, MTFR2, ND1, ND2, ND3, ND4, ND4L, ND5, ND6, NDUFA10, NDUFA11, NDUFA5, NDUFA7, NDUFA8, NDUFAB1, NDUFB2, NDUFB3, NDUFB6, NDUFB8, NDUFB9, NDUFC2, NDUFS2, NDUFS3, NDUFS4,
NDUFS6, NDUFS7, NDUFS8, NDUFV1, NDUFV2, NDUFV3, OGDH, PDHA1, PDHA2, PDHB, PDHX, PFKFB2, PFKL, PFKM, PFKP, PGAM1, PGAM2, PGK1, PGK2, PKLR, PKM, PM20D1, PPARGC1A, SDHA, SDHAF2,
SDHC, SDHD, SIRT3, SUCLA2, SUCLG1, SUCLG2, TPI1, UCP2, UQCC3, UQCR10, UQCR11, UQCRB, UQCRFS1, UQCRH, UQCRQ, VPS54

GO term: cellular respiration
The enzymatic release of energy from inorganic and organic compounds (especially carbohydrates and fats) which either requires oxygen (aerobic respiration) or does not (anaerobic respiration).
Identifier: GO:0045333
Synonyms: oxidative metabolic process; oxidative metabolism
Parent terms: is a energy derivation by oxidation of organic compounds
Child terms with annotated genes: aerobic respiration (160); respiratory electron transport chain (87)
